glycogen storage disease XI
Rattus norvegicus, Alliance of Genome Resources disease annotations

A glycogen storage disease that has material basis in homozygous mutation in the LDHA gene, which encodes lactate dehydrogenase, on chromosome 11p15.

Identifier: DOID:0061286
Synonyms: glycogenosis type XI; GLYCOGEN STORAGE DISEASE DUE TO LACTATE DEHYDROGENASE M-SUBUNIT DEFICIENCY; GSD11; GSD XI; lactate dehydrogenase A deficiency; lactate dehydrogenase deficiency type A
Parent terms: is a autosomal recessive disease; is a glycogen storage disease
Evidence codes: IEA electronic annotation

Associated genes (2):
- Ldha (lactate dehydrogenase A): implicated via orthology, IEA based on LDHA (Hsa)
- Ldha-ps17 (lactate dehydrogenase A, pseudogene 17): implicated via orthology, IEA based on LDHA (Hsa)
